GO term: oxidoreductase activity, acting on CH-OH group of donors
Species: Rattus norvegicus
Database: Gene Ontology annotations
Description: Catalysis of an oxidation-reduction (redox) reaction in which a CH-OH group act as a hydrogen or electron donor and reduces a hydrogen or electron acceptor.
Identifier: GO:0016614
Parent terms: is a oxidoreductase activity
Child terms with annotated genes: glucose dehydrogenase activity (2); lactate dehydrogenase activity (9); choline dehydrogenase activity (1); malate dehydrogenase activity (7); oxidoreductase activity, acting on the CH-OH group of donors, NAD or NADP as acceptor (138); oxidoreductase activity, acting on the CH-OH group of donors, oxygen as acceptor (4); oxidoreductase activity, acting on the CH-OH group of donors, quinone or similar compound as acceptor (2); hexitol dehydrogenase activity (1); (2R)-oxo-acid reductase activity (1); ketoreductase activity (1); (S)-2-hydroxyglutarate dehydrogenase activity (2); hydroxyacid-oxoacid transhydrogenase activity (1); (R)-2-hydroxyglutarate dehydrogenase activity (1); leukotriene B4 12-hydroxy dehydrogenase activity (1); 20-hydroxy-leukotriene B4 omega oxidase activity (1)
Aspect: molecular function
Evidence codes: IDA direct assay; IEA electronic annotation; ISO sequence orthology

Genes annotated directly (5):
- Akr7a3 (aldo-keto reductase family 7 member A3): enables, IDA PMID:8234296
- Chdh (choline dehydrogenase): enables, IEA
- Dcxr (dicarbonyl and L-xylulose reductase): enables, ISO
- G6pd (glucose-6-phosphate dehydrogenase): enables, IEA
- H6pd (hexose-6-phosphate dehydrogenase (glucose 1-dehydrogenase)): enables, IEA

Further genes annotated to more specific terms (144):
- 4933405O20Rikl (RIKEN cDNA 4933405O20 gene like)
- Adh1c (alcohol dehydrogenase 1C (class I), gamma polypeptide)
- Adh4 (alcohol dehydrogenase 4 (class II), pi polypeptide)
- Adh5 (alcohol dehydrogenase 5 (class III), chi polypeptide)
- Adh6 (alcohol dehydrogenase 6 (class V))
- Adh6a (alcohol dehydrogenase 6A (class V))
- Adh7 (alcohol dehydrogenase 7 (class IV), mu or sigma polypeptide)
- Adhfe1 (alcohol dehydrogenase, iron containing, 1)
- Akr1a1 (aldo-keto reductase family 1 member A1)
- Akr1b1 (aldo-keto reductase family 1 member B1)
- Akr1b10 (aldo-keto reductase family 1 member B10)
- Akr1b15 (aldo-keto reductase family 1 member B15)
- Akr1b7 (aldo-keto reductase family 1, member B7)
- Akr1c1 (aldo-keto reductase family 1, member C1)
- Akr1c12 (aldo-keto reductase family 1, member C12)
- Akr1c12l1 (aldo-keto reductase family 1, member C12-like 1)
- Akr1c13 (aldo-keto reductase family 1, member C13)
- Akr1c14 (aldo-keto reductase family 1, member C14)
- Akr1c19 (aldo-keto reductase family 1, member C19)
- Akr1c2 (aldo-keto reductase family 1, member C2)
- Akr1c3 (aldo-keto reductase family 1, member C3)
- Akr1c8 (aldo-keto reductase family 1 member C8)
- Akr1d1 (aldo-keto reductase family 1, member D1)
- Akr1e2 (aldo-keto reductase family 1, member E2)
- Akr7a2 (aldo-keto reductase family 7, member A2)
- Aldh3a2 (aldehyde dehydrogenase 3 family, member A2)
- Bdh1 (3-hydroxybutyrate dehydrogenase 1)
- Bdh2 (3-hydroxybutyrate dehydrogenase 2)
- Cbr1 (carbonyl reductase 1)
- Cbr1l1 (carbonyl reductase 1 like 1)
- Cbr1l2 (carbonyl reductase 1 like 2)
- Cbr1l3 (carbonyl reductase 1 like 3)
- Cbr2 (carbonyl reductase 2)
- Cbr2l1 (carbonyl reductase 2 like 1)
- Cbr3 (carbonyl reductase 3)
- Cbr4 (carbonyl reductase 4)
- Cryl1 (crystallin, lambda 1)
- Ctbp1 (C-terminal binding protein 1)
- Ctbp2 (C-terminal binding protein 2)
- Cyp4a1 (cytochrome P450, family 4, subfamily a, polypeptide 1)
- Cyp4f1 (cytochrome P450, family 4, subfamily f, polypeptide 1)
- Cyp4f18 (cytochrome P450, family 4, subfamily f, polypeptide 18)
- D2hgdh (D-2-hydroxyglutarate dehydrogenase)
- Dhdh (dihydrodiol dehydrogenase)
- Dhrs1 (dehydrogenase/reductase 1)
- Dhrs11 (dehydrogenase/reductase 11)
- Dhrs2 (dehydrogenase/reductase 2)
- Dhrs2l1 (dehydrogenase/reductase member 2 like 1)
- Dhrs3 (dehydrogenase/reductase 3)
- Dhrs4 (dehydrogenase/reductase 4)
- Dhrs7 (dehydrogenase/reductase 7)
- Dhrs7b (dehydrogenase/reductase 7B)
- Dhrs7c (dehydrogenase/reductase 7C)
- Dhrs9 (dehydrogenase/reductase 9)
- Dhrsx (dehydrogenase/reductase X-linked)
- Ehhadh (enoyl-CoA hydratase and 3-hydroxyacyl CoA dehydrogenase)
- ENSRNOG00000068011
- ENSRNOG00000068651
- Fasn (fatty acid synthase)
- Gfus (GDP-L-fucose synthase)
- Gpd1 (glycerol-3-phosphate dehydrogenase 1)
- Gpd1l (glycerol-3-phosphate dehydrogenase 1 like)
- Gpd1l2 (glycerol-3-phosphate dehydrogenase 1 like 2)
- Gpd1l3 (glycerol-3-phosphate dehydrogenase 1 like 3)
- Gpd2 (glycerol-3-phosphate dehydrogenase 2)
- Grhpr (glyoxylate and hydroxypyruvate reductase)
- Gulo (gulonolactone (L-) oxidase)
- Hadh (hydroxyacyl-CoA dehydrogenase)
- Hadha (hydroxyacyl-CoA dehydrogenase trifunctional multienzyme complex subunit alpha)
- Hao1 (hydroxyacid oxidase 1)
- Hao2 (hydroxyacid oxidase 2)
- Hibadh (3-hydroxyisobutyrate dehydrogenase)
- Hmgcr (3-hydroxy-3-methylglutaryl-CoA reductase)
- Hpgd (15-hydroxyprostaglandin dehydrogenase)
- Hsd11b1 (hydroxysteroid 11-beta dehydrogenase 1)
- Hsd11b2 (hydroxysteroid 11-beta dehydrogenase 2)
- Hsd17b1 (hydroxysteroid (17-beta) dehydrogenase 1)
- Hsd17b10 (hydroxysteroid (17-beta) dehydrogenase 10)
- Hsd17b11 (hydroxysteroid (17-beta) dehydrogenase 11)
- Hsd17b12 (hydroxysteroid (17-beta) dehydrogenase 12)
- Hsd17b13 (hydroxysteroid (17-beta) dehydrogenase 13)
- Hsd17b14 (hydroxysteroid (17-beta) dehydrogenase 14)
- Hsd17b2 (hydroxysteroid (17-beta) dehydrogenase 2)
- Hsd17b3 (hydroxysteroid (17-beta) dehydrogenase 3)
- Hsd17b4 (hydroxysteroid (17-beta) dehydrogenase 4)
- Hsd17b6 (hydroxysteroid (17-beta) dehydrogenase 6)
- Hsd17b7 (hydroxysteroid (17-beta) dehydrogenase 7)
- Hsd17b8 (hydroxysteroid (17-beta) dehydrogenase 8)
- Hsd3b1 (hydroxy-delta-5-steroid dehydrogenase, 3 beta- and steroid delta-isomerase 1)
- Hsd3b2 (hydroxy-delta-5-steroid dehydrogenase, 3 beta- and steroid delta-isomerase 2)
- Hsd3b3 (hydroxy-delta-5-steroid dehydrogenase, 3 beta- and steroid delta-isomerase 3)
- Hsd3b5 (hydroxy-delta-5-steroid dehydrogenase, 3 beta- and steroid delta-isomerase 5)
- Hsd3b7 (hydroxy-delta-5-steroid dehydrogenase, 3 beta- and steroid delta-isomerase 7)
- Idh1 (isocitrate dehydrogenase (NADP(+)) 1)
- Idh2 (isocitrate dehydrogenase (NADP(+)) 2)
- Idh3a (isocitrate dehydrogenase (NAD(+)) 3 catalytic subunit alpha)
- Idh3b (isocitrate dehydrogenase (NAD(+)) 3 non-catalytic subunit beta)
- Idh3g (isocitrate dehydrogenase (NAD(+)) 3 non-catalytic subunit gamma)
- Impdh1 (inosine monophosphate dehydrogenase 1)
- Impdh2 (inosine monophosphate dehydrogenase 2)
- Kcnab1 (potassium voltage-gated channel subfamily A regulatory beta subunit 1)
- Kcnab2 (potassium voltage-gated channel subfamily A regulatory beta subunit 2)
- Kcnab3 (potassium voltage-gated channel subfamily A regulatory beta subunit 3)
- Kdsr (3-ketodihydrosphingosine reductase)
- L2hgdh (L-2-hydroxyglutarate dehydrogenase)
- Ldha (lactate dehydrogenase A)
- Ldhal1 (lactate dehydrogenase A like 1)
- Ldhal6b (lactate dehydrogenase A-like 6B)
- Ldhb (lactate dehydrogenase B)
- Ldhc (lactate dehydrogenase C)
- Ldhd (lactate dehydrogenase D)
- Lipf (lipase F, gastric type)
- Mdh1 (malate dehydrogenase 1)
- Mdh1b (malate dehydrogenase 1B)
- Mdh2 (malate dehydrogenase 2)
- Me1 (malic enzyme 1)
- Me2 (malic enzyme 2)
- Me3 (malic enzyme 3)
- Miox (myo-inositol oxygenase)
- Nsdhl (NAD(P) dependent 3-beta-hydroxysteroid dehydrogenase NSDHL)
- Pgd (phosphogluconate dehydrogenase)
- Phgdh (phosphoglycerate dehydrogenase)
- Prxl2b (peroxiredoxin like 2B)
- Ptgr1 (prostaglandin reductase 1)
- Rdh10 (retinol dehydrogenase 10)
- Rdh11 (retinol dehydrogenase 11)
- Rdh12 (retinol dehydrogenase 12)
- Rdh13 (retinol dehydrogenase 13)
- Rdh14 (retinol dehydrogenase 14)
- Rdh16 (retinol dehydrogenase 16)
- Rdh5 (retinol dehydrogenase 5)
- Rdh7 (retinol dehydrogenase 7)
- Rdh8 (retinol dehydrogenase 8)
- Sdr16c5 (short chain dehydrogenase/reductase family 16C, member 5)
- Sdr16c6 (short chain dehydrogenase/reductase family 16C, member 6)
- Sdr42e1 (short chain dehydrogenase/reductase family 42E, member 1)
- Sdr42e2 (short chain dehydrogenase/reductase family 42E, member 2)
- Sdr9c7 (short chain dehydrogenase/reductase family 9C, member 7)
- Sord (sorbitol dehydrogenase)
- Spr (sepiapterin reductase)
- Srd5a2 (steroid 5 alpha-reductase 2)
- Tdh (L-threonine dehydrogenase)
- Uevld (UEV and lactate/malate dehydrogenase domains)
- Ugdh (UDP-glucose 6-dehydrogenase)
